BAZ2B (bromodomain adjacent to zinc finger domain 2B)
Homo sapiens, ChEA3 tissue library, skin

Content: genes co-expressed with the factor in samples of this tissue

Co-expressed genes (300):
TET2, ZC3H6, UBN2, ATAD2B, BRWD1, ANKRD12, REL, ZNF280D, ARID1B, CFLAR, RALGAPA1, CACNB4, ATP10B, ZNF431, SHPRH, BRAF, ATF7IP, CENPC, SPTLC3, DDHD1, VPS13B, TEX9, PCF11, SMG1, ZNF37A,
RABGAP1L, HOOK3, RPS6KA5, HLA-DQA1, SLC16A10, ZNF471, ITPR2, XRN1, NFIB, MPV17L, MRTFB, TNRC6B, KIAA1328, TIAM1, TAF1, SYNE2, WDFY3, TCAF2, KLF8, ZBTB37, ZNF91, N4BP2L2, SMAD2, NOPCHAP1, TRPM7,
TIGD1, RC3H1, AKAP9, FGF13, SMARCA2, AGO3, ABCC9, MED13, ZNF506, ALPK1, ABCA9, EXPH5, MARCHF1, INTU, MAP3K2, ADAM32, RORA, MAP3K1, KMT2C, SFT2D2, CLIP1, FRYL, CLN5, MON2, RPAP2,
MYCBP2, NCOA2, NKTR, NFAT5, KLRD1, SZT2, INO80D, HIPK3, RELCH, BLTP1, HYCC2, TPH2, ZNF292, SPATA6L, MBD5, SRD5A1, PGAP1, FAM228B, AFF1, NOTCH2NLA, CNKSR3, ARAP2, PLD1, LPP, KMT2E,
ZNF37BP, ZDHHC21, HELB, ACSM2A, ZNF736, CFAP69, DICER1, STARD9, OPHN1, PPM1L, FRK, GAB1, TRIM33, ZNF519, PLEKHA1, DMAC2L, PIK3C2G, TTC39B, POLR1HASP, UTRN, BRD10, ATP9B, CLASP2, LRIG2, LHFPL5,
B4GALNT2, PUS7L, FBXO15, FER, SLC35A3, TFDP2, TMEM106B, ARHGEF12, TCF4, TOGARAM2, LNPEP, ATXN3, KCNB1, CCDC144A, GAN, MCTP2, EMP2, ANKRD36, PPARGC1B, DMD, ASH1L, ANKHD1, ATG2B, AKAP13, SMG1P1,
CCDC30, ADAMTSL3, BTAF1, NFIA, CCDC122, BRWD3, SLC60A2, USP6NL, KANSL1L, VPS13C, NHLRC2, NIPBL, ATF7IP2, VPS13A, PCDHA4, RP11-504P24.3, CTD-2554C21.2, MDM4, ZC3H11A, AC024560.3, RNF125, MACF1, ABCA6, HERC1, ZNF117,
FAM135A, TPTEP1, KYNU, DSG1, EFHC1, ZNF26, RP11-437B10.1, MCF2L2, TTC7B, CCSER2, CNOT6L, ZNF562, NPIPB4, ODF2L, RP11-484L7.2, TSHZ2, DDI2, ASPA, DSC3, ELK4, ACOT11, L3MBTL4, JMY, YAF2, PLXDC2,
NCOA1, TAOK1, RNPC3, SESN3, MYO9A, POU5F2, FBXW7, MYLK3, GPR155, ANK3, C12orf76, MED13L, HEATR5B, CLEC7A, AP000769.1, CNTNAP3, TPRXL, DAAM1, KAT6A, UBR3, DLG2, TULP4, WDPCP, CYP46A1, NCOR1,
FAM241A, ARFGEF1, CHD2, RP11-455G16.1, IGFL4, CCDC186, RP11-1023L17.1, ELMO1, KATNAL2, EPC1, C4BPB, NCOA3, SERPINA10, RBM39, ZBTB20, GOLGA2P5, KPNA5, ZNF264, MIPOL1, TMEM65, CYP3A5, OLA1P3, TPRG1, FBXL20, ABLIM1,
EYS, ABCA5, ARL5A, NAIP, KDM7A, SCART1, EPB41L4A, XAF1, HACE1, DENND4C, CCSER1, BPTF, TRAPPC3L, RP11-47I22.4, LY75, EPS15, SLFN12L, VPS13D, ATXN7, ZKSCAN1, ATP7A, PNRC1, ARHGEF9, MKLN1, NEBL,
PALMD, ZNF442, ZMAT1, SNX13, ZNF445, ASB3, FHIP1A, DOCK9, LRBA, NFX1, SYNE1, ZDHHC15, TC2N, PLEKHM3, ORC4, FOXN3, CLK4, FSIP2, TMC2, FCRL5, BMS1P1, CRYBG3, RAPGEF5, TANC1, ZC3H11D
